Cell type: CD4+ T cell, Lung, Lung Adenocarcinoma
Species: Homo sapiens
Database: CellMarker 2.0
Cell Ontology: CL:0000624
Papers: Landscape and dynamics of single tumor and immune cells in early and advanced-stage lung adenocarcinoma. Clinical and translational medicine 2021 (PMID 33783985)
Tissue: Lung
Condition: Lung Adenocarcinoma

Marker genes (1):
- CD4 (CD4 molecule): review (PMID 33783985)
